RFX1 (regulatory factor X1)
Homo sapiens, DoRothEA

Confidence scale: A (highest, curated) to E (lowest, predicted from motifs or co-expression)

Confidence C, negative mode of regulation (2):
- MYC (MYC proto-oncogene, bHLH transcription factor)
- PCNA (proliferating cell nuclear antigen)

Confidence C, positive mode of regulation (38):
ADGRG1, ARMC9, BAIAP3, BTBD3, CAMK2A, CBX8, CEP112, CFAP20, COL1A2, CRIP2, DIS3L2, DSE, EHD1, FBRS, FGF1, FHAD1, GPR137, IP6K2, IQCH, ITFG2, KATNIP, LY6G5C, MAPRE2, MZF1, PDE4A,
PSMB7, RFX2, RIIAD1, SPATA2, SREK1, STK32C, SWSAP1, SYNGAP1, TP53BP1, TRIT1, VRK3, ZDHHC1, ZNF398
